# Lafora disease

Organism: Mus musculus
Source: Rat Genome Database disease ontology annotations
Evidence codes: IAGP association of genotype and phenotype; ISO sequence orthology

A progressive myoclonus epilepsy characterized by myoclonus and/or generalized seizures, visual hallucinations, and progressive neurological decline with onset between 8 and 18 years of age that has material basis in homozygous or compound heterozygous mutation in either NHLRC1 on chromosome 6p22.3 or EPM2A on chromosome 6q24.3.

Genes annotated directly (2):
- Epm2a (epilepsy, progressive myoclonic epilepsy, type 2 gene alpha): IAGP from MouseDO; ISO from CTD; ISO from ClinVar PMID:12019207
- Nhlrc1 (NHL repeat containing 1): IAGP from MouseDO; ISO from ClinVar PMID:12958597

Identifier: DOID:3534
Synonyms: epilepsy, progressive myoclonic 2; EPM2; Lafora's disease; Lafora body disease; Lafora body disorder; Lafora myoclonic epilepsy
Parent terms: is a autosomal recessive disease; is a progressive myoclonus epilepsy; is a Nervous System Heredodegenerative Disorders
Child terms with annotated genes: Lafora disease 2 (1); Lafora disease 1 (2)
